Factor: pho (pleiohomeotic) (part 1 of 3)
Species: Drosophila melanogaster
Database: GTRD 18.06
Method: at least one ChIP-seq meta-cluster of the factor in the promoter, -1000 to +100 bp from the transcription start site

Bound genes (8337):
128up, 14-3-3zeta, 140up, 2mit, 5-HT1A, 5-HT2B, 825-Oak, a, a5, a6, AANATL5, Aatf, ab, ABCB7, Abcd1, Abcd3, abd-A, Abd-B, Abl, abo, Abp1, abs, Ac76E, Ac78C, Acadvl,
Acat1, Acat2, Acbp1, Acbp5, ACC, AcCoAS, Ace, Acf, Achl, acj6, Ack-like, Acn, ACOX1, Acox3, Acp32CD, Acp33A, Acp62F, Acp63F, Acph-1, Act42A, Act5C, Actbeta, Actn, Ada, Ada2b,
Ada3, AdamTS-B, Adar, Adck1, Adck5, ADD1, Adf1, Adgf-B, Adhr, Adi1, AdipoR, Adk1, Adk2, AdoR, adp, Adss, Aduk, Ae2, Aef1, Afti, Ag5r2, AGBE, ago, AGO1, Agpat1,
Agpat2, Agpat3, Agpat4, Agps, agt, Ahcy, AhcyL1, AhcyL2, AIF, AIMP1, AIMP2, ais, Ak2, Ak3, Ak6, Akap200, akirin, Akr1B, Akt, al, AlaRS-m, Alas, alc, Ald1, Aldh-III,
Alg-2, Alg1, Alg12, Alg13, Alg14, Alg2, Alg3, Alh, alien, ALiX, Alk, Alms1a, Alp1, Alp10, Alp11, Alp12, Alp4, Alp5, alph, alpha-Cat, alpha-Catr, alpha-Est1, alpha-Est2, alpha-Man-Ia, alpha-Man-Ib,
alpha-Man-IIb, alpha-PheRS, alpha-Spec, alpha4GT1, alpha4GT2, alphaCOP, alphaSnap, alphaTry, alphaTub67C, alphaTub84B, alrm, alt, Ama, amon, amos, AMPdeam, Amph, amrt, Amun, Amyrel, ana, ana1, ana2, ana3, Ance-4,
angel, Ank2, Ankle2, Ankrd49, anne, Anp, Ant2, Antdh, Antp, AnxB11, AnxB9, aop, aos, Aos1, AOX1, AOX2, ap, AP-1gamma, AP-1mu, AP-1sigma, AP-2alpha, AP-2sigma, Apc, Apc2, APC4,
aph-1, aPKC, Apl, Aplip1, apolpp, Apoltp, app, Appl, Aprt, apt, Apt1, Aptx, AQP, ara, aralar1, Arf1, Arf4, Arf6, ArfGAP1, Arfip, Arfrp1, Argk1, Argp, ArgRS-m, ari-2,
Arl1, Arl2, Arl4, Arl5, arm, armi, Arms, Arp1, Arp3, Arp5, Arp53D, Arp8, Arpc1, Arpc2, Arpc3A, arr, Arr2, Ars2, Art3, Art4, Art7, Art8, Arts, aru, Asap,
Asator, asf1, ash1, ash2, Ask1, asl, AsnRS-m, AsnS, Asph, ASPP, AspRS-m, asrij, asRNA:bsAS, asRNA:CR11538, asRNA:CR30267, asRNA:CR31429, asRNA:CR31514, asRNA:CR31845, asRNA:CR31912, asRNA:CR42254, asRNA:CR42547, asRNA:CR42871, asRNA:CR43152, asRNA:CR43160, asRNA:CR43257,
asRNA:CR43425, asRNA:CR43426, asRNA:CR43466, asRNA:CR43467, asRNA:CR43468, asRNA:CR43470, asRNA:CR43472, asRNA:CR43474, asRNA:CR43476, asRNA:CR43481, asRNA:CR43609, asRNA:CR43615, asRNA:CR43629, asRNA:CR43723, asRNA:CR43730, asRNA:CR43735, asRNA:CR43767, asRNA:CR43820, asRNA:CR43824, asRNA:CR43865, asRNA:CR43866, asRNA:CR43872, asRNA:CR43875, asRNA:CR43885, asRNA:CR43889,
asRNA:CR43898, asRNA:CR43903, asRNA:CR43933, asRNA:CR43948, asRNA:CR43957, asRNA:CR43964, asRNA:CR43981, asRNA:CR44019, asRNA:CR44029, asRNA:CR44031, asRNA:CR44045, asRNA:CR44046, asRNA:CR44047, asRNA:CR44049, asRNA:CR44052, asRNA:CR44054, asRNA:CR44064, asRNA:CR44065, asRNA:CR44067, asRNA:CR44071, asRNA:CR44087, asRNA:CR44093, asRNA:CR44108, asRNA:CR44115, asRNA:CR44124,
asRNA:CR44137, asRNA:CR44168, asRNA:CR44169, asRNA:CR44228, asRNA:CR44238, asRNA:CR44287, asRNA:CR44291, asRNA:CR44358, asRNA:CR44367, asRNA:CR44368, asRNA:CR44370, asRNA:CR44375, asRNA:CR44381, asRNA:CR44390, asRNA:CR44416, asRNA:CR44429, asRNA:CR44431, asRNA:CR44512, asRNA:CR44653, asRNA:CR44703, asRNA:CR44704, asRNA:CR44724, asRNA:CR44806, asRNA:CR44807, asRNA:CR44818,
asRNA:CR44843, asRNA:CR44850, asRNA:CR44958, asRNA:CR44959, asRNA:CR44960, asRNA:CR44962, asRNA:CR44972, asRNA:CR44982, asRNA:CR44989, asRNA:CR44996, asRNA:CR45007, asRNA:CR45008, asRNA:CR45009, asRNA:CR45024, asRNA:CR45028, asRNA:CR45044, asRNA:CR45056, asRNA:CR45108, asRNA:CR45126, asRNA:CR45130, asRNA:CR45132, asRNA:CR45133, asRNA:CR45134, asRNA:CR45135, asRNA:CR45136,
asRNA:CR45137, asRNA:CR45142, asRNA:CR45144, asRNA:CR45151, asRNA:CR45152, asRNA:CR45160, asRNA:CR45162, asRNA:CR45175, asRNA:CR45185, asRNA:CR45189, asRNA:CR45192, asRNA:CR45195, asRNA:CR45206, asRNA:CR45208, asRNA:CR45210, asRNA:CR45264, asRNA:CR45270, asRNA:CR45281, asRNA:CR45305, asRNA:CR45342, asRNA:CR45396, asRNA:CR45466, asRNA:CR45467, asRNA:CR45469, asRNA:CR45479,
asRNA:CR45481, asRNA:CR45485, asRNA:CR45518, asRNA:CR45601, asRNA:CR45620, asRNA:CR45621, asRNA:CR45623, asRNA:CR45648, asRNA:CR45663, asRNA:CR45686, asRNA:CR45712, asRNA:CR45714, asRNA:CR45738, asRNA:CR45778, asRNA:CR45789, asRNA:CR45801, asRNA:CR45804, asRNA:CR45807, asRNA:CR45812, asRNA:CR45813, asRNA:CR45814, asRNA:CR45818, asRNA:CR45822, asRNA:CR45828, asRNA:CR45831,
asRNA:CR45834, asRNA:CR45865, asRNA:CR45868, asRNA:CR45873, asRNA:CR45874, asRNA:CR45889, asRNA:CR45890, asRNA:CR45895, asRNA:CR45907, asRNA:CR45909, asRNA:CR45924, asRNA:CR45926, asRNA:CR45928, asRNA:CR45929, asRNA:CR45969, asRNA:CR45970, asRNA:CR45995, asRNA:CR45999, asRNA:CR46005, asRNA:CR46012, asRNA:CR46038, asRNA:CR46044, asRNA:CR46048, asRNA:CR46049, asRNA:CR46054,
asRNA:CR46067, asRNA:CR46068, asRNA:CR46070, asRNA:CR46082, asRNA:CR46091, asRNA:CR46093, asRNA:CR46097, asRNA:CR46101, asRNA:CR46104, asRNA:CR46134, asRNA:CR46138, asRNA:CR46140, asRNA:CR46144, asRNA:CR46145, asRNA:CR46195, asRNA:CR46261, asRNA:CR46262, asRNA:CR46263, asRNA:CR46264, ast, AstA-R2, AstC, AstC-R1, asun, Asx,
Atac1, Atac3, Atat, Ate1, Atet, Atf3, Atg1, Atg13, Atg14, Atg16, Atg18a, Atg18b, Atg2, Atg3, Atg4b, Atg5, Atg6, Atg7, Atg8a, Atg8b, Atg9, atl, atlas, atms, ato,
atos, Atox1, ATP6AP2, ATP7, ATP8A, ATP8B, Atpalpha, ATPCL, ATPsynB, ATPsynbeta, ATPsynbetaL, ATPsynC, ATPsynCF6, ATPsyndelta, ATPsynE, ATPsynF, ATPsynG, ATPsyngamma, ATPsynO, att-ORFB, AttC, Atx2, Atxn7, aurA, aus,
aux, ave, Aven, awd, Awh, Axn, axo, Axs, Axud1, az2, azot, B-H1, B-H2, B4, B52, bab1, bab2, Bacc, bai, Balat, Baldspot, ball, bam, bap, Bap111,
Bap170, Bap55, Bap60, barc, bark, baz, bbc, bbg, BBIP1, BBS1, BBS9, bbx, BCAS2, Bcat, bcd, bchs, BckdhB, BCL7-like, bdg, Bdp1, bdwf, beat-Ia, beat-IIIc, beat-IV, beat-Va,
beat-VI, bel, Bem46, ben, Best1, Best2, Bet3, Bet5, beta-Man, beta-PheRS, beta-Spec, beta3GalTII, beta4GalNAcTA, beta4GalNAcTB, betaCOP, betaggt-I, betaGlu, betaTry, betaTub56D, Bfc, Bgb, bgcn, bgm, bi, BI-1,
bib, bic, BicD, Bicra, bif, BigH1, bigmax, Bin1, bin3, Bka, Blimp-1, Blos3, Blos4, blot, blow, blp, blw, Bmcp, bmm, bnb, bnl, boca, bocks, BOD1, boi,
bol, BomS1, BomS3, bon, bond, bonsai, Boot, bora, BORCS6, BORCS7, botv, bowl, br, Br140, brat, Brca2, Brd7-9, Brd8, Bre1, brk, brm, Brms1, brn, Bro, brp,
Brr2, bru2, bru3, brun, brv2, brv3, brwl, bs, bsd, bsf, bsh, bsk, BTBD9, BtbVII, btd, Btk, btsz, Bub1, Buffy, bug, Bug22, BuGZ, Bulli, bun, Burs,
bves, bw, bwa, Bx, byn, bys, c11.1, c12.1, c12.2, C15, C3G, ca, Ca-alpha1T, CaBP1, cact, cad, Cad86C, Cad87A, Cad88C, Cad96Cb, Cad99C, Cadps, Caf1-180, Caf1-55, cag,
CAH1, CAH3, cal1, CalpA, CalpB, CalpC, Calr, Cals, Calx, caly, Cam, cana, CanB2, Cand1, CAP, Cap-G, Cap-H2, Capa, Caper, Capr, caps, capt, car, CARPA, CARPB,
CASK, casp, Cat, cato, Catsup, caup, cav, caz, cbc, Cbl, CBP, Cbp20, Cbs, cbt, Cby, CCAP-R, Ccdc114, Ccdc58, Ccdc85, CCHa1, CCHa1-R, CCHa2, Cchl, CCKLR-17D1, CCKLR-17D3,
Ccm3, Ccp84Af, Ccp84Ag, Ccs, CCT2, CCT4, CCT7, CCT8, Ccz1, cd, CD98hc, Cda5, Cda9, CDase, Cdc14, Cdc16, Cdc27, Cdc37, Cdc5, Cdc6, Cdc7, Cdep, CdGAPr, cDIP, Cdk2,
CDK2AP1, Cds, Ced-12, ced-6, Cen, CenB1A, CenG1A, Cep135, Cep97, Cerk, cert, cerv, Cf2, Cfp1, Cftr, cg, CG10011, CG10019, CG10026, CG10038, CG10055, CG10077, CG10089, CG10098, CG10132,
CG10137, CG10147, CG10151, CG10163, CG10164, CG10165, CG10171, CG10175, CG10194, CG10208, CG10209, CG10211, CG10214, CG10222, CG10237, CG1024, CG10254, CG10257, CG10274, CG10283, CG10286, CG10301, CG10311, CG10321, CG10332,
CG10336, CG10337, CG10338, CG10339, CG10340, CG10347, CG10348, CG10353, CG10365, CG10366, CG10375, CG10383, CG10405, CG10417, CG10418, CG10431, CG10433, CG10435, CG10444, CG10445, CG10462, CG10466, CG10467, CG10469, CG10477,
CG10479, CG10508, CG10510, CG10516, CG10527, CG10543, CG10555, CG10561, CG10565, CG10570, CG10576, CG10581, CG10584, CG10588, CG10600, CG10602, CG10616, CG10621, CG10628, CG10631, CG10638, CG10646, CG10654, CG10657, CG10660,
CG10669, CG10674, CG10681, CG10694, CG10702, CG10731, CG10738, CG1074, CG10747, CG10750, CG10764, CG10814, CG10841, CG10853, CG10859, CG10866, CG10874, CG10898, CG1090, CG10903, CG10912, CG10918, CG10931, CG10934, CG10936,
CG10939, CG10947, CG10948, CG10949, CG10959, CG10973, CG11000, CG11007, CG11029, CG1103, CG11030, CG11034, CG11035, CG1105, CG11050, CG11052, CG11069, CG11076, CG11085, CG11089, CG11095, CG11099, CG11109, CG11112, CG11122,
CG11125, CG11127, CG11131, CG11141, CG11145, CG11147, CG11149, CG11159, CG1116, CG11170, CG11180, CG11191, CG11192, CG11200, CG11247, CG11248, CG11257, CG11267, CG11275, CG11279, CG11309, CG11327, CG11333, CG11334, CG11345,
CG11349, CG11353, CG11357, CG11360, CG11362, CG11378, CG11381, CG11398, CG11403, CG11409, CG11413, CG1142, CG11438, CG11444, CG11454, CG11456, CG1146, CG11474, CG11504, CG11523, CG11537, CG11562, CG11563, CG11583, CG11586,
CG11593, CG11596, CG11597, CG11601, CG11608, CG1161, CG11617, CG11629, CG11630, CG11638, CG11655, CG11658, CG11663, CG11674, CG11679, CG11686, CG11693, CG11694, CG11698, CG11699, CG11710, CG1172, CG11737, CG11755, CG11756,
CG11760, CG11777, CG11779, CG11788, CG11791, CG11808, CG11811, CG11825, CG11839, CG11857, CG11882, CG11883, CG11885, CG11898, CG11899, CG11906, CG11927, CG11964, CG11970, CG11975, CG11980, CG11983, CG11999, CG12010, CG12016,
CG12017, CG12020, CG12025, CG12054, CG12056, CG12057, CG12065, CG12075, CG12081, CG12084, CG12093, CG12096, CG12099, CG12104, CG12105, CG12106, CG12107, CG12111, CG12112, CG12115, CG12126, CG12129, CG12158, CG12159, CG12164,
CG12171, CG12177, CG12182, CG12194, CG12204, CG12206, CG12213, CG12236, CG12237, CG12241, CG12259, CG12268, CG1227, CG12289, CG12290, CG12299, CG12301, CG12316, CG12320, CG12321, CG12325, CG1233, CG12341, CG12343, CG12347,
CG12362, CG12374, CG12375, CG12376, CG12379, CG12384, CG12391, CG12395, CG12520, CG12546, CG12576, CG12592, CG12605, CG12608, CG12617, CG1265, CG12659, CG12698, CG12708, CG1271, CG12713, CG12729, CG12730, CG12746, CG1275,
CG12768, CG12769, CG12783, CG12784, CG12814, CG12818, CG12836, CG12848, CG12849, CG12851, CG12853, CG12861, CG12862, CG12863, CG12877, CG12880, CG12895, CG12896, CG12910, CG12911, CG12914, CG12917, CG12929, CG12935, CG12951,
CG12963, CG12964, CG12974, CG12984, CG12985, CG12986, CG12991, CG12994, CG12998, CG13001, CG13005, CG13008, CG13010, CG13016, CG13018, CG13021, CG13022, CG13024, CG13032, CG13038, CG13039, CG13040, CG13041, CG13045, CG13051,
CG13054, CG13055, CG13056, CG13058, CG13060, CG13063, CG13065, CG13067, CG13069, CG1307, CG13070, CG13077, CG13082, CG13084, CG13086, CG13088, CG1309, CG13096, CG13097, CG13101, CG13108, CG13113, CG13116, CG13123, CG13126,
CG13148, CG13154, CG1317, CG13177, CG13185, CG13192, CG13193, CG13203, CG13204, CG13216, CG13218, CG13220, CG13223, CG13228, CG13230, CG13239, CG13245, CG13255, CG13258, CG13272, CG13280, CG13287, CG13293, CG13297, CG13300,
CG13305, CG13311, CG13315, CG13319, CG13324, CG13325, CG13326, CG13331, CG13339, CG13364, CG13365, CG13373, CG13380, CG13390, CG13398, CG13408, CG13430, CG13437, CG13449, CG13484, CG13501, CG13502, CG13516, CG13531, CG13532,
CG1354, CG13551, CG13560, CG13561, CG13577, CG13585, CG13594, CG13599, CG1360, CG13603, CG13609, CG13615, CG13625, CG13630, CG13631, CG13640, CG13643, CG13653, CG13667, CG13671, CG13674, CG13675, CG13676, CG1368, CG13685,
CG13689, CG13690, CG13692, CG13698, CG13700, CG13707, CG13708, CG1371, CG13712, CG13716, CG13722, CG13733, CG13739, CG13742, CG13743, CG13748, CG13751, CG13760, CG13771, CG13775, CG13784, CG13806, CG13807, CG13842, CG13850,
CG13857, CG13868, CG13869, CG13877, CG13887, CG13894, CG13896, CG13912, CG13917, CG13919, CG13920, CG13921, CG13926, CG13928, CG13931, CG13949, CG13954, CG13955, CG13970, CG13994, CG13996, CG13998, CG13999, CG14005, CG14006,
CG14011, CG14017, CG14024, CG14036, CG14043, CG14052, CG14075, CG14079, CG14082, CG14100, CG14104, CG14130, CG14131, CG14132, CG14135, CG14154, CG1416, CG14183, CG14191, CG14194, CG14210, CG14220, CG14223, CG14230, CG14232,
CG14237, CG14244, CG14245, CG14246, CG14257, CG14285, CG14286, CG14304, CG14309, CG14315, CG14321, CG14322, CG14324, CG14326, CG14339, CG14340, CG14341, CG14342, CG14352, CG14357, CG14374, CG14377, CG14380, CG14383, CG14395,
CG1440, CG14401, CG14402, CG14406, CG14411, CG14414, CG14420, CG14423, CG14431, CG14434, CG14435, CG14440, CG14441, CG14450, CG14455, CG14456, CG14459, CG14464, CG14478, CG14488, CG14502, CG14511, CG14545, CG14551, CG14556,
CG14561, CG14562, CG14564, CG14568, CG14569, CG14570, CG14573, CG14591, CG14610, CG14627, CG14628, CG14636, CG14641, CG14642, CG14645, CG14646, CG14647, CG14650, CG14657, CG14662, CG14664, CG14667, CG14669, CG14671, CG14683,
CG14693, CG14695, CG14696, CG14710, CG14715, CG14721, CG14752, CG14756, CG14757, CG14762, CG14764, CG14767, CG14777, CG14780, CG14795, CG14817, CG14829, CG14830, CG14837, CG14839, CG14840, CG14851, CG14853, CG14856, CG1486,
CG14860, CG14864, CG14866, CG14879, CG14881, CG14882, CG14891, CG14892, CG14903, CG14907, CG14913, CG14915, CG1492, CG14932, CG14933, CG14947, CG14949, CG14958, CG14960, CG14963, CG14965, CG14968, CG14971, CG14984, CG14989,
CG14990, CG14995, CG15011, CG15012, CG15022, CG15024, CG15025, CG15027, CG1504, CG15042, CG15080, CG15082, CG15083, CG15084, CG15093, CG15096, CG15097, CG15098, CG15099, CG15111, CG15117, CG15118, CG15120, CG15124, CG15126,
CG1513, CG15130, CG15142, CG15160, CG15172, CG15186, CG15198, CG15199, CG15201, CG15208, CG15211, CG15236, CG15237, CG15239, CG15247, CG15249, CG15269, CG1529, CG15312, CG1532, CG15322, CG15332, CG15336, CG15347, CG15356,
CG15362, CG15365, CG15368, CG15369, CG15375, CG15386, CG15387, CG15390, CG15395, CG15412, CG15414, CG1542, CG15422, CG15423, CG15435, CG15439, CG1544, CG15445, CG15449, CG15459, CG15465, CG15478, CG15483, CG15484, CG15514,
CG15525, CG15528, CG15533, CG15535, CG15536, CG15544, CG15547, CG15561, CG15563, CG15601, CG15617, CG15628, CG15641, CG15642, CG15651, CG15653, CG15673, CG15676, CG15696, CG15705, CG1571, CG15715, CG15717, CG15728, CG15739,
CG15742, CG15743, CG15747, CG1575, CG15760, CG15771, CG15772, CG1578, CG15784, CG15803, CG15812, CG15814, CG1582, CG15822, CG15861, CG15865, CG15876, CG15877, CG15890, CG15914, CG15922, CG15930, CG1598, CG1602, CG1603,
CG1607, CG1620, CG1622, CG1628, CG1635, CG1640, CG1647, CG1648, CG1663, CG1671, CG16710, CG16711, CG16717, CG16719, CG16721, CG16723, CG16736, CG16743, CG16753, CG16756, CG1677, CG16775, CG16779, CG16786, CG16787,
CG16799, CG16800, CG16812, CG16825, CG16826, CG16853, CG16888, CG16898, CG16903, CG16926, CG16935, CG1695, CG16952, CG16953, CG16956, CG16959, CG16972, CG16974, CG16978, CG16985, CG16986, CG16989, CG17002, CG17019, CG17026,
CG17028, CG17047, CG17059, CG17065, CG17068, CG17078, CG17104, CG17107, CG17121, CG17122, CG17124, CG17127, CG17139, CG17140, CG17141, CG17191, CG17193, CG17195, CG17202, CG17207, CG17211, CG17219, CG17221, CG17224, CG17230,
CG17233, CG17249, CG17260, CG17261, CG17264, CG17266, CG17270, CG17271, CG17287, CG17294, CG17327, CG17328, CG17359, CG1737, CG17378, CG17385, CG17470, CG17490, CG1750, CG17508, CG17528, CG17544, CG17549, CG17562, CG17574,
CG17575, CG17593, CG17597, CG17598, CG17600, CG17625, CG1764, CG17648, CG17660, CG17666, CG17672, CG17681, CG17712, CG17721, CG17724, CG17734, CG17746, CG17754, CG17764, CG17776, CG17778, CG17786, CG17803, CG17807, CG17816,
CG17821, CG17834, CG17839, CG17841, CG17855, CG17896, CG1791, CG17917, CG17959, CG17977, CG17982, CG17999, CG1801, CG18011, CG18048, CG18094, CG1812, CG18128, CG18135, CG18170, CG18179, CG18180, CG18213, CG18259, CG18262,
CG1827, CG18273, CG18278, CG18301, CG18336, CG18343, CG1835, CG18367, CG18368, CG1840, CG18418, CG18428, CG18467, CG18469, CG18476, CG1850, CG18507, CG18508, CG18528, CG18542, CG18547, CG18549, CG18558, CG18596, CG18599,
CG18622, CG18635, CG18659, CG18661, CG18662, CG18735, CG18766, CG18788, CG18808, CG18809, CG1888, CG1896, CG1902, CG1907, CG1910, CG1951, CG1965, CG1979, CG1983, CG1998, CG2003, CG2006, CG2017, CG2021, CG2059,
CG2061, CG2082, CG2100, CG2121, CG2126, CG2129, CG2145, CG2150, CG2162, CG2182, CG2186, CG2200, CG2201, CG2202, CG2211, CG2217, CG2218, CG2224, CG2225, CG2233, CG2246, CG2256, CG2260, CG2269, CG2310,
CG2321, CG2519, CG2533, CG2540, CG2604, CG2614, CG2617, CG2656, CG2691, CG2698, CG2765, CG2772, CG2790, CG2811, CG2818, CG2841, CG2852, CG2865, CG2887, CG2889, CG2906, CG2921, CG2924, CG2926, CG2930,
CG2931, CG2955, CG2972, CG2975, CG2991, CG2993, CG30001, CG30008, CG30015, CG30020, CG30022, CG30050, CG30056, CG30058, CG30060, CG3008, CG30082, CG30083, CG30088, CG30089, CG3009, CG30091, CG30094, CG30096, CG30098,
CG30100, CG30105, CG30108, CG30120, CG30122, CG3014, CG30148, CG30156, CG30159, CG30161, CG30172, CG30177, CG30178, CG30183, CG30184, CG30187, CG30195, CG30196, CG30203, CG3021, CG30222, CG30269, CG30273, CG30274, CG30289,
CG30291, CG3032, CG30338, CG30339, CG30344, CG30349, CG30350, CG30356, CG3036, CG30369, CG30377, CG30379, CG3038, CG30383, CG30389, CG30394, CG30395, CG30398, CG30414, CG30423, CG30428, CG30431, CG30460, CG30484, CG30491,
CG30503, CG3061, CG3085, CG3097, CG31019, CG31021, CG31029, CG31038, CG3104, CG31041, CG31055, CG31064, CG31075, CG3108, CG31086, CG31088, CG31098, CG31100, CG31102, CG31115, CG31121, CG31122, CG31125, CG31126, CG31131,
CG31140, CG31141, CG31145, CG31156, CG31157, CG31174, CG31176, CG31183, CG3119, CG31191, CG31195, CG31211, CG31220, CG31221, CG31223, CG31224, CG31229, CG3124, CG31251, CG31267, CG31269, CG31278, CG31279, CG31296, CG31342,
CG31344, CG31365, CG31380, CG31381, CG31388, CG31431, CG31437, CG31441, CG31445, CG31457, CG31473, CG3149, CG31495, CG31510, CG31516, CG31522, CG31523, CG31548, CG31559, CG31626, CG31627, CG3163, CG31633, CG31635, CG31636,
CG31637, CG31638, CG31643, CG3165, CG31650, CG31663, CG31668, CG31675, CG31678, CG3168, CG31688, CG31689, CG31729, CG31740, CG31743, CG31751, CG31759, CG31760, CG31776, CG31777, CG31793, CG31798, CG31800, CG31802, CG31807,
CG31832, CG31855, CG31861, CG31862, CG31869, CG31909, CG3191, CG31913, CG31922, CG31926, CG31937, CG31955, CG31957, CG31974, CG3198, CG31998, CG32017, CG32024, CG32026, CG32032, CG32040, CG32052, CG32066, CG32073, CG32075,
CG32086, CG32100, CG32102, CG32107, CG32109, CG32110, CG32112, CG32137, CG32147, CG32161, CG32176, CG32181, CG32182, CG32191, CG32202, CG3222, CG32221, CG32235, CG32243, CG3226, CG32263, CG32264, CG32267, CG32269, CG32270,
CG32276, CG32277, CG32280, CG32313, CG32318, CG32344, CG32369, CG32379, CG32388, CG32409, CG32425, CG32436, CG32454, CG32473, CG32483, CG32485, CG32486, CG32488, CG32512, CG3253, CG32533, CG32536, CG32537, CG32544, CG32547,
CG32548, CG32554, CG32563, CG3257, CG32576, CG32579, CG32588, CG32599, CG32638, CG32642, CG32647, CG32668, CG32679, CG32681, CG32686, CG32694, CG32695, CG3270, CG32700, CG32755, CG32762, CG32767, CG3277, CG32772, CG32795,
CG32801, CG3281, CG32812, CG32813, CG32814, CG32815, CG32816, CG32846, CG32847, CG32856, CG32982, CG32988, CG3301, CG33017, CG3306, CG33061, CG33080, CG33095, CG33096, CG33098, CG33107, CG33109, CG33110, CG33111, CG33116,
CG33120, CG33140, CG33144, CG33155, CG33158, CG33159, CG33160, CG33169, CG33170, CG33172, CG33177, CG33178, CG33181, CG33203, CG33217, CG33225, CG33228, CG3323, CG33230, CG33233, CG33253, CG33268, CG33278, CG3328, CG33285,
CG33288, CG33299, CG33301, CG33303, CG33331, CG33332, CG33339, CG3337, CG3339, CG33453, CG33465, CG33474, CG3348, CG33493, CG33523, CG33543, CG3355, CG33557, CG3358, CG33632, CG33635, CG33654, CG33672, CG33679, CG33695,
CG33700, CG33725, CG3376, CG33772, CG33783, CG33791, CG3386, CG33914, CG33932, CG33939, CG33941, CG33946, CG33965, CG3397, CG33981, CG33995, CG34005, CG34012, CG34015, CG3402, CG34021, CG34028, CG34033, CG34039, CG34040,
CG34045, CG34056, CG3407, CG3408, CG34117, CG34125, CG34126, CG34130, CG34132, CG34133, CG34135, CG34138, CG34140, CG34150, CG34162, CG34163, CG34174, CG34183, CG34193, CG34194, CG34199, CG34200, CG34205, CG34207, CG34212,
CG34217, CG34219, CG34221, CG34223, CG34225, CG34230, CG34231, CG34235, CG34248, CG34250, CG34253, CG34277, CG34286, CG34288, CG34290, CG34291, CG34296, CG34298, CG34299, CG3430, CG34302, CG34305, CG34308, CG34310, CG34312,
CG34315, CG34316, CG34325, CG34327, CG34330, CG34338, CG3434, CG34345, CG34347, CG34348, CG34354, CG34355, CG34367, CG3437, CG34370, CG34376, CG34377, CG34384, CG34396, CG34404, CG34408, CG34409, CG34417, CG34430, CG34432,
CG34433, CG34434, CG34436, CG34445, CG34457, CG34460, CG34461, CG3448, CG3457, CG3483, CG3494, CG3500, CG3505, CG3511, CG3520, CG3529, CG3534, CG3548, CG3552, CG3556, CG3558, CG3581, CG3587, CG3589, CG3594,
CG3598, CG3609, CG3618, CG3625, CG3626, CG3630, CG3631, CG3632, CG3634, CG3638, CG3640, CG3650, CG3651, CG3652, CG3655, CG3662, CG3663, CG3698, CG3702, CG3704, CG3726, CG3732, CG3735, CG3744, CG3764,
CG3770, CG3776, CG3777, CG3788, CG3803, CG3808, CG3817, CG3829, CG3847, CG3862, CG3880, CG3894, CG3902, CG3907, CG3909, CG3918, CG3919, CG3955, CG3961, CG3982, CG4004, CG4021, CG4022, CG40228, CG4036,
CG4042, CG4045, CG4049, CG4053, CG4069, CG4074, CG4080, CG4098, CG4101, CG41099, CG41128, CG4116, CG4119, CG41378, CG4151, CG4168, CG4174, CG4186, CG4199, CG4210, CG4218, CG42232, CG42233, CG42237, CG42238,
CG42245, CG42258, CG42259, CG42260, CG42264, CG42268, CG42269, CG42272, CG42284, CG4230, CG42302, CG42304, CG42306, CG42307, CG42324, CG42326, CG42331, CG42336, CG42337, CG42340, CG42360, CG42361, CG42371, CG42372, CG42374,
CG42376, CG42379, CG4238, CG42380, CG42381, CG42383, CG42445, CG42449, CG42450, CG42458, CG42486, CG42488, CG42494, CG42495, CG42496, CG42497, CG42502, CG42516, CG42518, CG42524, CG42525, CG42526, CG42534, CG42537, CG42540,
CG42541, CG42542, CG42544, CG42553, CG42559, CG42560, CG42565, CG42568, CG42588, CG42592, CG42613, CG42637, CG42658, CG42659, CG42663, CG4267, CG42671, CG42673, CG42675, CG42676, CG42680, CG42688, CG42693, CG42694, CG42697,
CG42699, CG4270, CG42700, CG42713, CG42724, CG42733, CG42740, CG42741, CG42747, CG42748, CG42749, CG42752, CG42779, CG42784, CG42788, CG42795, CG42798, CG42806, CG42808, CG42809, CG42810, CG42813, CG42814, CG4282, CG42823,
CG42834, CG42837, CG42841, CG42847, CG4286, CG4291, CG4293, CG4294, CG43049, CG43051, CG43062, CG43063, CG43066, CG43070, CG43071, CG43072, CG43078, CG43098, CG43102, CG43103, CG43107, CG43116, CG4313, CG43149, CG43163,
CG43167, CG43168, CG43171, CG43178, CG43183, CG43191, CG43192, CG43201, CG43203, CG43204, CG43209, CG43219, CG43255, CG43273, CG43277, CG4328, CG43293, CG43295, CG43296, CG43308, CG43317, CG43318, CG43325, CG43326, CG43331,
CG43335, CG43338, CG43342, CG43347, CG43348, CG43349, CG43351, CG43355, CG43367, CG4338, CG43389, CG43405, CG43439, CG43449, CG4360, CG4362, CG4363, CG43658, CG43668, CG43689, CG43693, CG43703, CG43725, CG43732, CG43736,
CG43737, CG43739, CG4374, CG43742, CG43750, CG43759, CG43776, CG43777, CG43779, CG43783, CG43784, CG43795, CG43799, CG43816, CG43844, CG43845, CG43850, CG43851, CG43861, CG43867, CG43886, CG43954, CG43965, CG43980, CG43982,
CG44000, CG44001, CG44008, CG44037, CG44040, CG44088, CG44153, CG44163, CG44194, CG44227, CG44242, CG44249, CG44253, CG44259, CG44261, CG44286, CG44325, CG44329, CG44355, CG4438, CG44385, CG4440, CG44405, CG44406, CG44437,
CG44438, CG4452, CG4456, CG4461, CG44622, CG44624, CG44774, CG44812, CG44837, CG44838, CG4496, CG4497, CG45002, CG4502, CG45045, CG45049, CG45067, CG45069, CG45081, CG45085, CG45086, CG45089, CG45092, CG45099, CG45100,
CG45101, CG45105, CG4511, CG45122, CG45207, CG45218, CG45263, CG4537, CG4553, CG45544, CG45603, CG4565, CG4570, CG4572, CG4576, CG4577, CG4586, CG4593, CG4596, CG4598, CG46059, CG4607, CG4610, CG4611, CG4612,
CG4615, CG4617, CG4622, CG46244, CG4627, CG46280, CG46281, CG4629, CG4630, CG46301, CG46304, CG46308, CG46309, CG46310, CG46311, CG46314, CG46315, CG46318, CG46319, CG46320, CG46321, CG46335, CG46339, CG4653, CG4658,
CG4660, CG4678, CG4702, CG4707, CG4712, CG4733, CG4734, CG4741, CG4743, CG4744, CG4751, CG4766, CG4781, CG4806, CG4815, CG4820, CG4829, CG4842, CG4853, CG4866, CG4880, CG4896, CG4914, CG4927, CG4928,
CG4949, CG4955, CG4956, CG4962, CG4968, CG4970, CG4975, CG4984, CG5001, CG5002, CG5003, CG5004, CG5011, CG5013, CG5021, CG5026, CG5033, CG5043, CG5056, CG5065, CG5068, CG5080, CG5087, CG5089, CG5098
